Organism: Gallus gallus
Source: Gene Ontology annotations
Aspect: biological process
Evidence codes: IEA electronic annotation

Genes annotated directly (2):
- KDR (kinase insert domain receptor): involved in, IEA
- TEK (TEK receptor tyrosine kinase): involved in, IEA

Further genes annotated to more specific terms (53):
- HMGB2 (high mobility group box 2)
- PPP1R16B (protein phosphatase 1 regulatory subunit 16B)
- PRKD1 (protein kinase D1)
- EGF (epidermal growth factor)
- EGR3 (early growth response 3)
- GATA2 (GATA binding protein 2)
- ADAM17 (ADAM metallopeptidase domain 17)
- NR4A1 (nuclear receptor subfamily 4 group A member 1)
- PRKCA (protein kinase C alpha)
- HMOX1 (heme oxygenase 1)
- THBS1 (thrombospondin 1)
- MEF2C (myocyte enhancer factor 2C)
- RGCC (regulator of cell cycle)
- NRAS (neuroblastoma RAS viral oncogene homolog)
- FLT1 (fms related receptor tyrosine kinase 1)
- FLT4 (fms related tyrosine kinase 4)
- AGTR1 (angiotensin II receptor type 1)
- IL10 (interleukin 10)
- CAV2 (caveolin 2)
- ITGB3 (integrin subunit beta 3)
- SIRT1 (sirtuin 1)
- NUS1 (NUS1 dehydrodolichyl diphosphate synthase subunit)
- CAV1 (caveolin 1)
- F3 (coagulation factor III, tissue factor)
- PDCD10 (programmed cell death 10)
- SLC39A9 (solute carrier family 39 member 9)
- A0A8V0ZCF9
- NGFR (nerve growth factor receptor)
- JCAD (junctional cadherin 5 associated)
- PIK3CD (phosphatidylinositol-4,5-bisphosphate 3-kinase catalytic subunit delta)
- STAT1 (signal transducer and activator of transcription 1)
- AKT3 (AKT serine/threonine kinase 3)
- GHRL (ghrelin/obestatin prepropeptide)
- BMP6 (bone morphogenetic protein 6)
- FGFBP1 (fibroblast growth factor binding protein 1)
- LECT1 (leukocyte cell derived chemotaxin 1)
- ATOH8 (atonal bHLH transcription factor 8)
- MMRN2 (multimerin 2)
- MYDGF (myeloid derived growth factor)
- VASH1 (vasohibin 1)
- KRIT1 (KRIT1, ankyrin repeat containing)
- GDF2 (growth differentiation factor 2)
- PLCG1 (phospholipase C gamma 1)
- PDCD6 (programmed cell death 6)
- ITGA4 (integrin subunit alpha 4)
- VEGFA (vascular endothelial growth factor A)
- FGFR1 (fibroblast growth factor receptor 1)
- DLL4 (delta like canonical Notch ligand 4)
- TNMD (tenomodulin)
- AGGF1 (angiogenic factor with G-patch and FHA domains 1)
- SCG2 (secretogranin II)
- SULF1 (sulfatase 1)
- BMP4 (bone morphogenetic protein 4)

GO term: regulation of endothelial cell proliferation
Any process that modulates the frequency, rate, or extent of endothelial cell proliferation.
Identifier: GO:0001936
Parent terms: is a regulation of epithelial cell proliferation
Regulates: regulates endothelial cell proliferation
Child terms with annotated genes: negative regulation of endothelial cell proliferation (19); positive regulation of endothelial cell proliferation (34); regulation of blood vessel endothelial cell proliferation involved in sprouting angiogenesis (12); regulation of vascular endothelial cell proliferation (8)
